GO term: microtubule binding
Species: Rattus norvegicus
Database: Gene Ontology annotations
Description: Binding to a microtubule, a filament composed of tubulin monomers.
Identifier: GO:0008017
Parent terms: is a tubulin binding
Child terms with annotated genes: microtubule plus-end binding (18); microtubule minus-end binding (13); microtubule lateral binding (2)
Aspect: molecular function
Evidence codes: IBA biological aspect of ancestor; IDA direct assay; IEA electronic annotation; IMP mutant phenotype; ISO sequence orthology; ISS sequence or structural similarity; TAS traceable author statement

Genes annotated directly (39):
- Eml1 (EMAP like 1): enables, ISS; IBA; ISO
- Ftcd (formimidoyltransferase cyclodeaminase): enables, IDA (occurs in brain) PMID:9677387; IEA; ISO
- Trpv4 (transient receptor potential cation channel, subfamily V, member 4): enables, IDA PMID:20657843
- Dctn1 (dynactin subunit 1): enables, IDA PMID:7878030; IEA; ISO
- Clip1 (CAP-GLY domain containing linker protein 1): enables, TAS PMID:11290329; IDA PMID:26972003; ISO
- Cnn3 (calponin 3): enables, IDA PMID:12564930
- Kif1a (kinesin family member 1A): enables, IDA PMID:19338388; IEA; IBA; ISO
- Map1b (microtubule-associated protein 1B): enables, IDA (occurs in brain) PMID:10640627; IMP PMID:11896150; IEA; IBA
- Kif5b (kinesin family member 5B): enables, IDA PMID:14985359; IEA; IBA; ISO
- Ppp5c (protein phosphatase 5, catalytic subunit): enables, IDA PMID:14690518
- Kif3c (kinesin family member 3C): enables, IDA PMID:9487132; IEA; IBA
- Map7d2 (MAP7 domain containing 2): enables, IDA PMID:35470240; IEA; ISO
- Kif3b (kinesin family member 3B): enables, IDA PMID:9487132; IEA
- Mapt (microtubule-associated protein tau): enables, IDA PMID:12805366; IEA; ISS; IBA; 1 more
- Tiam1 (TIAM Rac1 associated GEF 1): enables, IDA PMID:11264310; ISO
- Cript (CXXC repeat containing interactor of PDZ3 domain): enables, IMP PMID:10570482; IBA
- Map6 (microtubule-associated protein 6): enables, IDA PMID:28521134; IEA; IBA; ISO
- Cryab (crystallin, alpha B): enables, IDA PMID:15075233
- Numa1 (nuclear mitotic apparatus protein 1): enables, IDA PMID:15265698; IEA; ISO
- Reep4 (receptor accessory protein 4): enables, ISS; IBA
- Clip2 (CAP-GLY domain containing linker protein 2): enables, TAS PMID:11290329; ISO
- Sgip1 (SH3GL interacting endocytic adaptor 1): enables, ISO; ISS PMID:17626015
- Gapdh (glyceraldehyde-3-phosphate dehydrogenase): enables, IDA PMID:15312048
- Clasp2 (cytoplasmic linker associated protein 2): enables, IDA PMID:11290329; IBA; IEA; ISO
- Eml2 (EMAP like 2): enables, ISS; IBA; ISO
- Map1lc3b (microtubule-associated protein 1 light chain 3 beta): enables, IDA PMID:7908909; IBA
- Snca (synuclein alpha): enables, IDA PMID:11698390
- Map1a (microtubule-associated protein 1A): enables, IDA (occurs in spinal cord; occurs in early embryo; occurs in spinal cord; happens during start of neonate stage; occurs in spinal cord) PMID:9627185; IEA; IBA; ISO
- Spc24 (SPC24 component of NDC80 kinetochore complex): contributes to, IBA
- Nf1 (neurofibromin 1): enables, IDA PMID:7568895
- Saxol1 (stabilizer of axonemal microtubules like 1): enables, IEA; ISS; IBA
- Tppp (tubulin polymerization promoting protein): enables, ISS
- Bcl2l11 (Bcl2-like 11): contributes to, ISO | enables, ISO
- Akap1 (A-kinase anchoring protein 1): enables, IDA PMID:12096916
- Dync1i1 (dynein cytoplasmic 1 intermediate chain 1): enables, IDA PMID:14985359
- Cfap157 (cilia and flagella associated protein 157): enables, ISS; IBA; IEA; ISO
- Kif5c (kinesin family member 5C): enables, IDA PMID:7602588; IEA
- Apc (APC regulator of WNT signaling pathway): enables, IDA PMID:12610628; IMP PMID:15670646; IEA; ISS; 2 more
- Chp1 (calcineurin-like EF-hand protein 1): enables, IDA PMID:10512881; IDA PMID:15312048

Genes annotated directly: enables, IEA; IBA; ISO (17):
- Cep57 (centrosomal protein 57)
- Kif14 (kinesin family member 14)
- Hook1 (hook microtubule-tethering protein 1)
- Hook3 (hook microtubule-tethering protein 3)
- Kif2a (kinesin family member 2A)
- Cenpe (centromere protein E)
- Kif20b (kinesin family member 20B)
- Stard9 (StAR-related lipid transfer domain containing 9)
- Map1s (microtubule-associated protein 1S)
- Ndel1 (nudE neurodevelopment protein 1-like 1)
- Kif5a (kinesin family member 5A)
- Kif23 (kinesin family member 23)
- Kif18a (kinesin family member 18A)
- Map4 (microtubule-associated protein 4)
- Map2 (microtubule-associated protein 2)
- Dst (dystonin)
- Fmn1 (formin 1)

Genes annotated directly: enables, IEA; ISO (43):
Ccdc13, Ccdc61, Ccdc88a, Cenpv, Cep135, Cfap100, Clasp1, Clip3, Drc4, Enkd1, Fes, Fhdc1, Gas2l1, Gas2l3, Gli1, Jmy, Katna1, Katnip, Kif26a, Kif3a, Knl1, Macf1, Map6d1, Mapre2, Mapre3,
Mid1, Nav3, Ndc80, Neil2, Nusap1, Pex14, Polb, Prnp, Rab11a, Rcc2, Rp1, Sack1d, Saxo1, Sbds, Trim54, Tubgcp6, Vapb, Whamm

Genes annotated directly: enables, IBA (26):
Abraxas1, Ccdc69, Ccdc88b, Dnm1, Dnm1l, Dnm2, Dnm3, Eml3, Eml4, Eml5, Haus6, Haus8, LOC103691261, Maco1, Map1lc3a, Mtcl2, Mtus1, Mx1, Mx2, Opa1, Reep2, Reep3, Spata4, Spire1, Spire2,
Togaram2

Genes annotated directly: enables, IEA (33):
Ift54, Fmn2, Spag8, Cenpf, Kif16b, Apc2, Camsap2, Kif11, Ccdc187, Kif19b, Kif13a, Mapre1, Katnal2, Kifc3, Rps3l1, Gas2, Cep350, Kif4a, Katnal1, Jakmip1, Dstl1, Kif9, Kif24, Katnbl1, Kif20a,
Jakmip2, Camsap3, Katnb1, Kif7, Jakmip3, AABR07026291.1, AABR07031491.2, Kif13b

Genes annotated directly: enables, ISO (45):
Vps41, Map4k4, Reep1, Zfp207, Mark4, Kansl1, Map7d3, Gabarap, Hdac6, Strbp, Cfap144, Irag2, Ndrg1, Dclk2, Ezr, Ccdc66, Ccsap, Dysf, Klc3, Cetn1, Ssna1, Ogg1, Mast2, Gjb6, Rps3,
Ccdc170, Fnta, Drg1, Spag6l, Mid2, Vash2, Racgap1, Terf1, Spag5, Dnai7, Cetn2, Tubgcp5, Ccp110, Fam161a, Vapa, Spef1, Tuba1a, Cetn3, Mtus2, Diaph3

Genes annotated directly: enables, IBA; ISO (9):
Tpgs1 Psrc1 Nme8 Mtcl1 Krit1 Rmdn1 Cgn Rmdn2 Ccser2

Genes annotated directly: enables, ISS; ISO (14):
- Spaca9 (sperm acrosome associated 9)
- Hdgfl3 (HDGF like 3)
- Luzp1 (leucine zipper protein 1)
- Fmr1 (fragile X messenger ribonucleoprotein 1)
- Cep295 (centrosomal protein 295)
- Golga2 (golgin A2)
- Cep44 (centrosomal protein 44)
- Plk1 (polo-like kinase 1)
- Arl3 (ARF like GTPase 3)
- Svbp (small vasohibin binding protein)
- Capn6 (calpain 6)
- Birc5 (baculoviral IAP repeat-containing 5)
- Mast1 (microtubule associated serine/threonine kinase 1)
- Arhgef2 (Rho/Rac guanine nucleotide exchange factor 2)

Genes annotated directly: enables, IEA; IBA (23):
- Cep57l1 (centrosomal protein 57-like 1)
- Hook2 (hook microtubule-tethering protein 2)
- Kif12 (kinesin family member 12)
- Kif15 (kinesin family member 15)
- Kif17 (kinesin family member 17)
- Kif18b (kinesin family member 18B)
- Kif19 (kinesin family member 19)
- Kif1b (kinesin family member 1B)
- Kif1c (kinesin family member 1C)
- Kif21a (kinesin family member 21A)
- Kif21b (kinesin family member 21B)
- Kif22 (kinesin family member 22)
- Kif26b (kinesin family member 26B)
- Kif27 (kinesin family member 27)
- Kif28 (kinesin family member 28)
- Kif2b (kinesin family member 2B)
- Kif2c (kinesin family member 2C)
- Kif6 (kinesin family member 6)
- Kifc1 (kinesin family member C1)
- Kifc2 (kinesin family member C2)
- Prc1 (protein regulator of cytokinesis 1)
- Saxo2 (stabilizer of axonemal microtubules 2)
- Ska2l1 (spindle and kinetochore associated complex subunit 2 like 1)

Genes annotated directly: enables, IEA; ISS; IBA; ISO (6):
Ccdc181, Map10, Nde1, Saxo6, Ska1, Ska2

Genes annotated directly: enables, ISS; IEA; ISO (4):
Nuf2, Spast, Fgf13, Ska3

Genes annotated directly: enables, IBA; IEA; ISO (8):
Abraxas2, Ccdc88c, Cdk5rap2, Ckap5, Fsd1, Map9, Pafah1b1, Rmdn3

Genes annotated directly: enables, IEA; ISS; ISO (4):
- Dcx (doublecortin)
- Gas2l2 (growth arrest-specific 2 like 2)
- Camsap1 (calmodulin regulated spectrin-associated protein 1)
- Rgs14 (regulator of G-protein signaling 14)

Further genes annotated to more specific terms (9):
- Haus4 (HAUS augmin-like complex, subunit 4)
- Haus7 (HAUS augmin-like complex, subunit 7)
- Kansl3 (KAT8 regulatory NSL complex subunit 3)
- Knstrn (kinetochore-localized astrin/SPAG5 binding protein)
- Mlph (melanophilin)
- Nin (ninein)
- Stim1 (stromal interaction molecule 1)
- Tubgcp3 (tubulin gamma complex component 3)
- Tubgcp4 (tubulin gamma complex component 4)
